GO term: regulation of termination of RNA polymerase I transcription
Species: Rattus norvegicus
Database: Gene Ontology annotations
Description: Any process that modulates the frequency, rate or extent of termination of RNA polymerase I transcription.
Identifier: GO:2000730
Synonyms: regulation of RNA polymerase I transcription termination; regulation of transcription termination from Pol I promoter; regulation of transcription termination from RNA polymerase I promoter
Parent terms: is a regulation of transcription by RNA polymerase I; is a regulation of termination of DNA-templated transcription
Regulates: regulates termination of RNA polymerase I transcription
Aspect: biological process
Evidence codes: ISO sequence orthology

Genes annotated directly (1):
- Zmpste24 (zinc metallopeptidase STE24): acts upstream of or within, ISO
